Organism: Homo sapiens
Source: Harmonizome dataset HPO Gene-Disease Associations
Set type: phenotype
Association: gene-phenotype associations by mapping disease genes to disease phenotypes
Measurement: association by data aggregation

Genes (8):
AGA, CLN3, FUCA1, GLB1, LIPA, MAN2B1, NEU1, SLC17A5

Gene list: vacuolated lymphocytes
The presence of clear, sharply defined vacuoles in the lymphocyte cytoplasm. (Human Phenotype Ontology, HP_0001922)
Link: http://compbio.charite.de/hpoweb/showterm?id=HP:0001922
